Organism: Homo sapiens
Source: Probes & Drugs

Targets (7):
- ALDH1A1 (aldehyde dehydrogenase 1 family member A1): biochemical pActivity 4.55
- KDM4E (lysine demethylase 4E): biochemical pActivity 4.5
- HPGD (15-hydroxyprostaglandin dehydrogenase): biochemical pActivity 4.6
- LMNA (lamin A/C): biochemical pActivity 5.05
- GAA (alpha glucosidase): biochemical pActivity 4.95
- RORC (RAR related orphan receptor C): biochemical pActivity 4.97
- SMN1 (survival of motor neuron 1, telomeric): biochemical pActivity 6.75

Compound: PD226385
